# bronchial disease

Organism: Caenorhabditis elegans
Source: Alliance of Genome Resources disease annotations
Further genes annotated only to more specific terms: 509
Evidence codes: IEA electronic annotation

A lower respiratory tract disease that affects the airways leading into the lungs, which is caused due to inflammation of the bronchi and bronchioles, infection, or blockage.

Associated genes (11):
- gpx-5 (Glutathione peroxidase): marker via orthology, IEA based on Gpx1 (Rno)
- gpx-4 (Glutathione peroxidase): marker via orthology, IEA based on Gpx1 (Rno)
- dpf-1 (Dipeptidyl peptidase family member 1): implicated via orthology, IEA based on DPP10 (Hsa)
- gpx-3 (Glutathione peroxidase 3): marker via orthology, IEA based on Gpx1 (Rno)
- sod-1 (Superoxide dismutase): marker via orthology, IEA based on Sod1 (Rno)
- sod-5 (Superoxide dismutase): marker via orthology, IEA based on Sod1 (Rno)
- srp-8 (Serpin domain-containing protein): implicated via orthology, IEA based on SERPINA1 (Hsa)
- K03B8.6 (uncharacterized protein): implicated via orthology, IEA based on MMP9 (Hsa)
- pat-3 (Integrin beta pat-3): implicated via orthology, IEA based on ITGB3 (Hsa)
- elt-1 (GATA-type domain-containing protein;Transcription factor elt-1): marker via orthology, IEA based on Gata3 (Rno)
- tkr-2 (G-protein coupled receptors family 1 profile domain-containing protein): implicated via orthology, IEA based on Tacr1 (Rno)

Identifier: DOID:1176
Synonyms: bronchial diseases
Parent terms: is a lower respiratory tract disease
Child terms with annotated genes: asthma (248); bronchitis (8); Bronchial Neoplasms (326); bronchiectasis (15)
